Set: pronephric podocyte
Species: Danio rerio
Database: FishEnrichr library Phenotype GeneRIF
Set type: genes linked to the term through PubMed papers that mention both

Genes (13):
- cdc42 (cell division cycle 42)
- cxadr (CXADR cell adhesion molecule)
- fat1a (FAT atypical cadherin 1a)
- kirrel2 (kirre like nephrin family adhesion molecule 2)
- myo1ea (myosin IEa)
- nphs1 (NPHS1 adhesion molecule, nephrin)
- osr1 (odd-skipped related transcription factor 1)
- p4ha2 (procollagen-proline, 2-oxoglutarate 4-dioxygenase (proline 4-hydroxylase), alpha polypeptide 2)
- pals1a (protein associated with LIN7 1, MAGUK p55 family member a)
- rac1a (Rac family small GTPase 1a)
- tmem234 (transmembrane protein 234)
- vhl (von Hippel-Lindau tumor suppressor)
- wt1a (WT1 transcription factor a)
